NNT-AS1 (Homo sapiens): relations recorded in curated interaction databases

NNT-AS1 interacts with YTHDC1 (BioGRID) [PMID 34048709].